# Brain - Nucleus Accumbens (Basal Ganglia) Female 50-59

Organism: Homo sapiens
Source: Enrichr library GTEx Tissues V8 2023
Set type: genes expressed above or below average in a tissue or tissue sample
Resource: https://gtexportal.org/home/

Up-regulated or higher (100):
PENK C6orf141 OPRK1 SEZ6 PLPPR1 PNMA5 GPR27 CRYGA GPR52 CYP46A1 CACNA1E SHISA7 PHACTR1 ACTR3B CACNG4 HTR1D ELMOD1 CRYM PCP4L1 KCNIP1 TMEM158 PRMT8 DACH2 RESP18 SYNPR
CDH9 HTR2C PDYN MAPK1 KCNK18 WNT10B HRH3 SYTL5 KCNH4 PRKCG JAKMIP1 PTPN5 SIX3 ANKRD34B PIANP THRA PCDHGC5 SLC9A7 AKAP5 SV2C CAMKV RPRML HS6ST2 NAT16 DRD3
FAT3 ANKRD63 PLPPR3 KIRREL3 LINGO3 POU3F4 NCDN GNG7 ARPP21 SPINK9 CPNE5 GNAL C4orf50 EFNB3 HTR6 SORCS3 DRD1 ICAM5 NECAB2 GABRA4 CSMD3 SOWAHA WNT1 COCH LAMP5
RAP1GAP KCNA4 RGS20 GABRA5 MINDY4B KCNK4 DLX6 RAB40B GPR149 GPR101 SNX32 LRRTM1 SLC32A1 KHDRBS2 OTOF SH2D5 RGS8 PTPRO GAD2 PCDH11X GPR6 C1QTNF4 KCTD4 IMPG1 LRRC7
